Organism: Gallus gallus
Source: Gene Ontology annotations
Aspect: cellular component
Evidence codes: IBA biological aspect of ancestor; IEA electronic annotation; ISS sequence or structural similarity

Genes annotated directly (2):
- ITGAV: part of, IBA; IEA; ISS
- ITGB8: part of, IEA

GO term: integrin alphav-beta8 complex
An integrin complex that comprises one alphav subunit and one beta8 subunit.
Identifier: GO:0034686
Synonyms: alphav-beta8 integrin complex
Parent terms: is a integrin complex
